Disease: Charcot-Marie-Tooth disease type 1G
Species: Drosophila melanogaster
Database: Alliance of Genome Resources disease annotations
Description: A Charcot-Marie-Tooth disease type 1 characterized by distal muscle weakness and atrophy with onset in the first or second decade of life that has material basis in heterozygous mutation in the PMP2 gene on chromosome 8q21.13.
Identifier: DOID:0111560
Synonyms: Charcot-Marie-Tooth disease, demyelinating, type 1G; Charcot-Marie-Tooth Disease Type IG; CMT1G; PMP2-related Charcot-Marie-Tooth disease type 1; PMP2-related Charcot-Marie-Tooth neuropathy type 1; PMP2-related CMT1
Parent terms: is a Charcot-Marie-Tooth disease type 1; is a autosomal dominant disease
Evidence codes: IEA electronic annotation

Associated genes (1):
- fabp (fatty acid binding protein): implicated via orthology, IEA based on PMP2 (Hsa)
